ALCAM (Homo sapiens): relations recorded in MSigDB transcription factor motif sets

ALCAM has its expression controlled by LEF1; MAF; MAZ; MYOD1; PAX8; SP1; TCF3.